Organism: Mus musculus (genes given as human orthologs)
Source: Harmonizome dataset MPO Gene-Phenotype Associations
Set type: phenotype
Association: gene-phenotype associations from phenotyping studies of knockout mice
Measurement: association by various assays depending on phenotype

Genes (10):
- FGFRL1 (fibroblast growth factor receptor like 1)
- GAB1 (GRB2 associated binding protein 1)
- IGF1 (insulin like growth factor 1)
- IGF1R (insulin like growth factor 1 receptor)
- MET (MET proto-oncogene, receptor tyrosine kinase)
- MYOG (myogenin)
- PITX1 (paired like homeodomain 1)
- SAMD4A (sterile alpha motif domain containing 4A)
- SIX1 (SIX homeobox 1)
- SKI (SKI proto-oncogene)

Set: muscle hypoplasia
Underdevelopment of the musculature. (Human Phenotype Ontology, HP_0009004)
Link: http://www.informatics.jax.org/searches/Phat.cgi?id=MP:0000734
